Organism: Homo sapiens
Source: HGNC gene groups

Members (3):
- BOD1L1
- BOD1
- BOD1L2

Gene group: Biorientation of chromosomes in cell division family (BOD)
References: PMID:41417274.
Identifier: HGNC group 3709
